Gene list: Abscess
Species: Homo sapiens
Database: Enrichr library DisGeNET
Set type: genes associated with a disease
Resource: https://www.disgenet.org

Genes (36):
- FN1 (fibronectin 1)
- SLBP (stem-loop histone mRNA binding protein)
- IL10 (interleukin 10)
- HSPD1 (heat shock protein family D (Hsp60) member 1)
- IL17A (interleukin 17A)
- IL22 (interleukin 22)
- CAT (catalase)
- HIF1A (hypoxia inducible factor 1 subunit alpha)
- CCL4L2 (C-C motif chemokine ligand 4 like 2)
- NOD2 (nucleotide binding oligomerization domain containing 2)
- HDLBP (high density lipoprotein binding protein)
- DECR1 (2,4-dienoyl-CoA reductase 1)
- APC (APC regulator of Wnt signaling pathway)
- CCL4 (C-C motif chemokine ligand 4)
- NES (nestin)
- HEBP1 (heme binding protein 1)
- SLC9A6 (solute carrier family 9 member A6)
- LOX (lysyl oxidase)
- AZU1 (azurocidin 1)
- PSTPIP1 (proline-serine-threonine phosphatase interacting protein 1)
- HLA-C (major histocompatibility complex, class I, C)
- CRP (C-reactive protein)
- IL17D (interleukin 17D)
- SETD2 (SET domain containing 2, histone lysine methyltransferase)
- CCL3 (C-C motif chemokine ligand 3)
- PANX1 (pannexin 1)
- MYOM2 (myomesin 2)
- STAM2 (signal transducing adaptor molecule 2)
- CTH (cystathionine gamma-lyase)
- IL6 (interleukin 6)
- STAT3 (signal transducer and activator of transcription 3)
- GJA1 (gap junction protein alpha 1)
- MYD88 (MYD88 innate immune signal transduction adaptor)
- CCL4L1 (C-C motif chemokine ligand 4 like 1)
- CXCL8 (C-X-C motif chemokine ligand 8)
- TNF (tumor necrosis factor)
